regulation of myoblast fusion
Bos taurus, Gene Ontology annotations

Any process that modulates the frequency, rate or extent of myoblast fusion.

Identifier: GO:1901739
Parent terms: is a regulation of syncytium formation by plasma membrane fusion
Regulates: regulates myoblast fusion
Child terms with annotated genes: negative regulation of myoblast fusion (2); positive regulation of myoblast fusion (4)
Aspect: biological process
Evidence codes: IBA biological aspect of ancestor; IEA electronic annotation; ISS sequence or structural similarity

Genes annotated directly (2):
- PLEKHO1 (pleckstrin homology domain containing O1): involved in, IBA
- MYOG (myogenin): involved in, ISS; IEA

Further genes annotated to more specific terms (6):
CFLAR, ADGRB1, CD53, TMEM182, RIPOR2, EHD1
